Relations of Homo sapiens SPMAP2 in curated interaction databases, through Pathway Commons

SPMAP2 interacts with CCT5 (BioGRID/HPRD) [PMID 10747865]; DR1 (IntAct) [PMID 32814053]; FHL3 (IntAct/BioGRID) [PMID 21516116, 31515488, 32296183]; GSN (IntAct) [PMID 32814053]; HIP1 (IntAct) [PMID 32814053]; IKBIP (BioGRID) [PMID 33961781]; LAMP2 (IntAct) [PMID 32814053]; MDFI (IntAct/BioGRID/HPRD) [PMID 16189514, 19060904]; MID1IP1 (BioGRID) [PMID 33961781]; MTA2 (BioGRID) [PMID 33961781]; P3H3 (BioGRID) [PMID 33961781]; PPP2R2D (BioGRID) [PMID 33961781]; PRICKLE3 (BioGRID) [PMID 33961781]; RPGRIP1L (BioGRID) [PMID 33961781]; TTL (BioGRID) [PMID 33961781].